Disease: neurodevelopmental disorder with thin corpus callosum, hypotonia, and absent language
Species: Homo sapiens
Database: Alliance of Genome Resources disease annotations
Description: An autosomal recessive intellectual developmental disorder characterized by microcephaly, thinning of the corpus callosum, intellectual disability, hypotonia, and spasticity that has material basis in homozygous or compound heterozygous mutation in the EEF1D gene on chromosome 8q24.
Identifier: DOID:0070819
Synonyms: NEDTCHAL
Parent terms: is a autosomal recessive intellectual developmental disorder; is a Muscle Hypotonia; is a language disorder
Evidence codes: IAGP association of genotype and phenotype

Associated genes (1):
- EEF1D (eukaryotic translation elongation factor 1 delta): implicated, IAGP
